Phenotype: vesicle
Species: Drosophila melanogaster
Database: FlyBase phenotype annotations (phenotypic class, or the anatomical structure affected)

Genes whose perturbation gives this phenotype (13):
- apn (apnoia): apn<1> (second instar larval stage) PMID:30645584
- bark (bark beetle): bark<L200> (P-stage, increased number, somatic clone) PMID:38305711
- fog (folded gastrulation): fog<4> PMID:26780298
- garz (gartenzwerg): garz<Δ137> (embryonic stage) PMID:22302994
- Hrs (Hepatocyte growth factor regulated tyrosine kinase substrate): Hrs<D28> PMID:19571114
- lsn (larsen): lsn<XX3> PMID:19571114; lsn<ZZ13> PMID:19571114; lsn<SS6> PMID:19571114; 1 more
- Mitofilin (mitofilin): Mitofilin<LL02849> (third instar larval stage) PMID:28904209
- mTor (mechanistic Target of rapamycin): mTor<k17004> PMID:17347671
- nrv2 (nervana 2): nrv2<k13315> (P-stage, increased number, somatic clone) PMID:38305711
- pcs (parcas): pcs<NP2623> (pupal stage) PMID:31296556; pcs<Δ1> (pupal stage) PMID:31296556; pcs<GS7166> (pupal stage) PMID:31296556
- PIP4K (Phosphatidylinositol 5-phosphate 4-kinase): PIP4K<29> (pupal stage, conditional) PMID:28507272
- pk (prickle): pk<1> (third instar larval stage) PMID:25024231; pk<sple-1> (third instar larval stage) PMID:25024231
- TSG101 (Tumor susceptibility gene 101): TSG101<2> PMID:19571114
